ribosomal subunit
Homo sapiens, Harmonizome dataset COMPARTMENTS Text-mining Protein Localization Evidence Scores

Either of the two subunits of a ribosome: the ribosomal large subunit or the ribosomal small subunit. (Gene Ontology, GO_0044391)

Set type: cellular component
Association: protein-cellular component associations from automated text-mining of biomedical literature
Measurement: association by text-mining

Genes (466):
EIF5B EIF4G1 EIF5 EIF4E EIF4B RPS6 EIF6 EEF2 RPS2 NMD3 RPS14 RPS19 RPS5 RIOK2 EIF2S1 RPL11 RPS3 MRM2 SBDS RNASEH2A RPL24 RPL5 EIF1AX RPL13A RPS15
RPL7 RPL10A NOB1 RPL3 MRPL13 RPS21 RPL10AP3 LAS1L LTV1 RPS13 EIF1AY RPL10 RPLP0 RPS12 MGAM RPL4 EEF1A1 RPS7 RPL39 RPS24 PRMT3 RCL1 RACK1 RPS23 EIF2S2
RPS10 ABCE1 NSUN4 RPL35A RPS17 PABPC1 EBNA1BP2 RPL31 SNRNP200 RPL29 CSNK1G3 MDN1 BMS1 RPS20 RPS28 EIF3G DDX19B KRR1 TEX10 ELF2 DDX47 BOP1 XPO1 EIF2AK1 EIF4EBP1
EIF4H DYNC1LI1 RPL22 EIF3H WDR18 ERAL1 RPL36 EIF3CL RPS9 RSL24D1 FAM20C EIF3C RPL27A RPL13 RPS25 BYSL RPL7A PES1 RPS3A UTP18 RPS18 RPL18A EIF5A RPS15A NSA2
RPS6KB1 PNO1 TIA1 MTG1 CSDE1 MALSU1 RPL27 NGDN RPS18P12 RPL39L RPS8 DDX52 MTOR RPL26 RPL36A RPL9 TXNL4B INS MKNK1 RPL14 NIP7 KRI1 RPL23 EXOSC2 FAU
UBA52 ADGRE2 RPL35 TSR1 CHAF1B MTIF2 ZNF185 TRMT112 NUCLEOLIN NOP2 RPL12 ZNF24 SKIC2 LSG1 NOL11 CSN1S1 PNPT1 EIF3E RPS16 SCRIB SSB EIF2AK4 UTP20 RPL18 ETF1
EMG1 SENP3 RPS26 WDR3 NKX6-2 LARP4B RNMT RPSA RPL32 TST MRPL48 FXR1 UTP23 MRPS22 RPL23A RRP36 ACTB EEF2KMT NOA1 FXR2 PAIP1 MRPS2 UTP14A SPATS2L FMR1
RPS29 RPS27 CDV3 EIF2B5 PTBP1 LTO1 BUD23 EXOSC4 LPO MRPS24 BZW2 GPR162 NXT1 ISG20L2 RRP1 ACTG1 PYM1 NXF1 DUOXA2 MRPS27 RPL15 BDKRB1 EPRS1 SH2D3A PAPSS1
DDX21 PELP1 EIF3B EIF1 RPL8 TFB1M NOP14 MSL2 RBM3 RIOK3 RPL26L1 PDCD4 EIF4EBP2 SAMD11 OGFOD1 ELF3 RPL19 MRPS11 DDX24 NAT10 LARP1 SLC7A10 GNAI1 EIF3L MRM3
EIF3F P4HTM SYNCRIP EEF1A1P6 RNASE1 DDX6 POLR2A GTPBP4 CDSN RRP1B NDC1 SECISBP2 RPL21 SEC61A1 SURF2 MRM1 EIF4E2 SP6 DOHH RPL38 TP53INP1 MRPS16 PRAMEF10 GNL2 BUD13
MTERF1 UTP6 ZNF174 AGO1 TP53 EIF4E1B RPS19BP1 WDR46 CSNK1A1 DHX29 RBM22 NCBP2 DHX15 RNASET2 FBLL1 RPL7P32 DNAJB4 TRIM25 RPL37A RRP12 PTGDR RGMB CCDC34 EIF4A3 DNAH8
CBS STAU1 RPL37 GCDH SPATA21 YME1L1 DNAJC3 RPF2 GUCA2B DEFA1B APEH FLVCR1 SNRNP27 WDR12 NOL6 XCL1 SLC38A2 ELAVL1 TPR XPO5 RPL36AL MYCL DEFA1 RPS6KA1 UNC45A
HSPA4 RPS27A MTFMT PXK AARS1 GTF3A GFRA2 MAGEC1 AASDHPPT GAPDH ARHGAP21 USP36 RPS26P6 LCMT2 WDR36 GLRXP3 MTIF3 IGHMBP2 GRSF1 CPEB1 GNL3 GTF2H1 NOL9 NPM1 YWHAB
ODC1 CSNK2B PPP1R1B HNRNPH2 PSMD11 DOK3 LGTN SNRPA RPS27L GAGE12F VSX2 GAGE12I SELENOS UACA ALB C11orf58 HNRNPK TFB2M MKNK2 ELF5 YRDC KIN UBTF QRSL1 DAZAP2
ACSS1 KRTAP1-3 RALBP1 GNL3L ADGRE1 NAA30 RPL41 IFT54 LIN9 EIF3K COX6CP4 TPI1 G3BP1 DNAJB1 DDX17 RBM8A YBX1 PSPH LCN1 PDCD11 RARS2 CLCA4 ASCC3 IGF1 MOCS2
KRTAP1-1 EIF4A2 EIF4A1 ACO1 RIDA RNH1 OXA1L LSM2 DAP3 MRPL16 IFNG PTCD3 AQP9 DDX56 APBA1 HSP90AA1 CLCN6 EME1 RPL6 KRIT1 FTSJ1 UBA2 SLC27A4 SLC2A5 TSKU
IFIT2 PIN1 SPTBN1 SLC35B2 DDX5 ENY2 MIER1 SLC9A6 PHEX MORF4 TET2 NT5C2 IFIT1 SLC16A1 PCBP2 MRPL12 RPL34 NUTF2 TNFRSF25 SUPT20H SRP14 RPN2 LSM14A RPL30 KCNG1
LSR EFS MAT1A DHRS2 NME1 DCD PCCA MMUT PADI4 TMTC1 NLE1 FCF1 SLC25A18 SDHA CPN1 RHOA NOP10 PARL HNRNPD CRY1 XRN1 CDC6 HMBS CP SLC25A20
HNMT UNC93B1 FBN2 SEL1L PI3 HSPBP1 LOX NR3C2 YARS1 SCAI DAP SRPRA THPO MPIG6B CD3D SUMO1
